Relations of Homo sapiens PDPN in curated interaction databases, through Pathway Commons

PDPN interacts with CLEC1B (IntAct/DIP) [PMID 25458834]; DDX39A (BioGRID) [PMID 32393512]; EVA1B (BioGRID) [PMID 33961781]; GALNT12 (BioGRID) [PMID 33961781]; IL17F (BioGRID) [PMID 33961781]; KIF14 (BioGRID) [PMID 33961781]; MAGT1 (BioGRID) [PMID 33961781]; MBLAC2 (BioGRID) [PMID 33961781]; MPDU1 (BioGRID) [PMID 33961781]; ORC4 (BioGRID) [PMID 33961781]; RAB1A (HPRD) [PMID 16169070]; RBCK1 (IntAct/BioGRID) [PMID 30561431]; SHARPIN (IntAct/BioGRID) [PMID 30561431]; SLC38A7 (BioGRID) [PMID 33961781]; TMEM14B (IntAct/BioGRID) [PMID 32296183]; TMEM177 (BioGRID) [PMID 33961781]; TOM1L1 (IntAct/BioGRID/HPRD) [PMID 16169070]; TRADD (IntAct/BioGRID) [PMID 30561431].